# Leydig cells hypoplasia

Organism: Homo sapiens
Source: Enrichr library Rare Diseases GeneRIF ARCHS4 Predictions
Set type: genes associated with a disease
Resource: https://www.ncbi.nlm.nih.gov/gene/about-generif

Genes (200):
TFE3, FASN, LGALS1, NFE2L1, SURF4, GAA, LONP1, ACTN1, CYB5R3, CHPF2, ZC3H7B, SLC12A4, KIFC3, RAB1B, PTTG1IP, TMEM214, FGFRL1, VAV2, CD276, INTS1, TNS3, LRRC59, NIBAN2, ADAM15, BOK,
SLC7A5, SERPINH1, FLII, SCARB1, TAOK2, CHPF, UBTD1, BCL9L, TSPAN4, SMG5, PFKFB3, INPPL1, NACC1, CERS2, MYO1C, PKM, ITGB5, CNOT12, ADCY6, NUMA1, GNS, LRP5, CUEDC1, RHBDF1, NAGLU,
SLC16A3, BCAR1, PLOD1, NPLOC4, BPNT2, KIRREL1, KIF1C, ABCC1, NECTIN2, CD151, HDLBP, CLUH, P4HB, ADAM9, ABCD1, ADIPOR2, ALDH4A1, ACO1, ERGIC1, STEAP3, SQSTM1, SCAF1, PCNX3, YKT6, SPHK1,
PNPLA2, WFS1, ANKRD52, PHLDA3, SLC4A2, TRIP10, ARHGEF11, POR, LASP1, SEC16A, STC2, HMGXB3, SPSB1, PLOD3, RHOC, SEC61A1, PLEKHM2, TNFRSF12A, SUPT6H, UBE2Z, NCOR2, DAPK3, IRAK1, INF2, CAPNS1,
MGAT4B, FKBP10, UBA1, CORO1B, SHB, BLTP2, ACLY, ARFGAP1, BCAR3, OSMR, ZDHHC5, CDC42BPB, SZRD1, EPOP, PIEZO1, LAMC1, MBTPS1, RAD23B, RAB5C, TIMP2, SNX33, GRINA, CENPB, LZTS2, RRBP1,
PTPA, TMEM63B, ABTB2, LAMB2, PVR, SH3PXD2A, AP3D1, ATRN, TRAF7, SLC39A13, MOGS, RAB11FIP5, PC, NHERF2, AKT1S1, ERF, EHD2, RRAS, MYOF, ARHGEF17, TNS2, PRKCSH, PARVA, DVL3, SMTN,
GCN1, SHC1, PDXK, NUCB1, NDST1, EIF4G1, FLNA, MAN1B1, DAG1, ACTN4, PTPN23, POFUT1, RAB35, ANAPC2, CANT1, NOMO1, CYFIP1, GPR107, CLPTM1, LRP1, AKT1, LMNA, SDF4, NOP9, GNB2,
MAFK, TPD52L2, MMP14, FLNB, LSS, LAMP1, PXDC1, PLXNB2, CTNNA1, CALR, MAPKAPK2, CRTAP, COPG1, ELK1, SYDE1, NOMO2, GANAB, TBC1D9B, SLC39A7, GALNT2, AOC3, IER3, SCYL1, GPC1, ABL1
